STAG3L5P
Homo sapiens, miEAA, NPInter mature

microRNAs (111):
hsa-miR-103a-2-5p, hsa-miR-106a-3p, hsa-miR-106b-3p, hsa-miR-10b-3p, hsa-miR-1271-3p, hsa-miR-1306-3p, hsa-miR-130a-3p, hsa-miR-130b-3p, hsa-miR-138-2-3p, hsa-miR-143-3p, hsa-miR-149-3p, hsa-miR-15b-5p, hsa-miR-16-1-3p, hsa-miR-182-3p, hsa-miR-184, hsa-miR-185-3p, hsa-miR-186-3p, hsa-miR-188-3p, hsa-miR-18a-3p, hsa-miR-18b-5p, hsa-miR-195-3p, hsa-miR-196b-3p, hsa-miR-204-3p, hsa-miR-205-5p, hsa-miR-20b-3p,
hsa-miR-211-3p, hsa-miR-212-5p, hsa-miR-216a-3p, hsa-miR-219a-5p, hsa-miR-224-5p, hsa-miR-23a-3p, hsa-miR-23b-3p, hsa-miR-23c, hsa-miR-27b-3p, hsa-miR-296-3p, hsa-miR-29a-5p, hsa-miR-29b-2-5p, hsa-miR-301a-3p, hsa-miR-301b-3p, hsa-miR-302a-3p, hsa-miR-302b-3p, hsa-miR-302d-3p, hsa-miR-302e, hsa-miR-3064-3p, hsa-miR-3184-3p, hsa-miR-320b, hsa-miR-320c, hsa-miR-326, hsa-miR-329-3p, hsa-miR-330-3p,
hsa-miR-331-3p, hsa-miR-335-3p, hsa-miR-338-3p, hsa-miR-339-5p, hsa-miR-342-3p, hsa-miR-346, hsa-miR-362-5p, hsa-miR-365a-3p, hsa-miR-365b-3p, hsa-miR-3666, hsa-miR-3681-3p, hsa-miR-370-3p, hsa-miR-372-3p, hsa-miR-373-3p, hsa-miR-375-3p, hsa-miR-376c-3p, hsa-miR-377-3p, hsa-miR-423-5p, hsa-miR-424-5p, hsa-miR-425-5p, hsa-miR-4295, hsa-miR-4306, hsa-miR-4429, hsa-miR-4458, hsa-miR-4500,
hsa-miR-452-3p, hsa-miR-454-3p, hsa-miR-4644, hsa-miR-4676-3p, hsa-miR-4735-5p, hsa-miR-4770, hsa-miR-491-3p, hsa-miR-494-3p, hsa-miR-497-3p, hsa-miR-501-3p, hsa-miR-502-5p, hsa-miR-503-3p, hsa-miR-519d-3p, hsa-miR-520a-5p, hsa-miR-520b-3p, hsa-miR-520c-3p, hsa-miR-520d-5p, hsa-miR-520e-3p, hsa-miR-526b-3p, hsa-miR-532-3p, hsa-miR-6088, hsa-miR-6504-3p, hsa-miR-665, hsa-miR-668-3p, hsa-miR-670-5p,
hsa-miR-6835-3p, hsa-miR-6866-3p, hsa-miR-6893-3p, hsa-miR-744-3p, hsa-miR-760, hsa-miR-874-3p, hsa-miR-877-3p, hsa-miR-892c-3p, hsa-miR-9-5p, hsa-miR-93-3p, hsa-miR-96-5p
